# pentose-phosphate shunt, non-oxidative branch

Organism: Pseudomonas aeruginosa PAO1
Source: Gene Ontology annotations
Aspect: biological process
Evidence codes: IBA biological aspect of ancestor; IEA electronic annotation

The branch of the pentose-phosphate shunt which does not involve oxidation reactions. It comprises a series of sugar phosphate interconversions, starting with ribulose 5-P and producing fructose 6-P and glyceraldehyde 3-P.

Genes annotated directly (4):
- tal (transaldolase B): involved in, IBA
- tktA (transketolase): involved in, IEA
- rpe (ribulose-phosphate 3-epimerase): involved in, IBA
- rpiA (ribose-5-phosphate isomerase A): involved in, IEA; IBA

Identifier: GO:0009052
Synonyms: pentose phosphate pathway, non-oxidative branch; pentose phosphate shunt, non-oxidative branch; pentose-phosphate pathway, non-oxidative branch
Parent terms: is a generation of precursor metabolites and energy; is a glyceraldehyde-3-phosphate metabolic process; part of pentose-phosphate shunt
